YY2 (YY2 transcription factor)
Homo sapiens, ChEA3 tissue library, endocrine glands

Content: genes co-expressed with the factor in samples of this tissue

Co-expressed genes (300):
CFAP65, RP4-730K3.3, RPSAP40, RP11-454P7.3, TAC3, OR7C1, MPRIPP1, TRIM60P14, MAGEB3, RP1-39G22.4, REG4, RP1-66C13.4, RS1, TRIM15, KLK9, RCC2P8, SNRPCP10, DYNLL1P1, RP11-760D2.10, AL049758.2, DASS-312M4.10, CTC-518B2.8, FAM133CP, OR7E128P, OR4C4P,
GAPDHP45, RP11-211A18.1, NDUFS5P5, RP4-675G8.3, RP1-232L24.2, MTCO1P19, EIF2S3B, SNRPCP9, RP4-604A21.1, GAST, OR7E24, SATL1, RP11-325E14.2, MYO1A, CGB2, KCTD9P4, RP11-757G14.3, MORF4L2P1, C8orf89, RP11-366M4.11, ZNF491, OR7D1P, RP11-1082L8.1, SPINT4, BLOC1S2P1,
KHDC1P1, RPL19P11, SLC25A6P2, CH17-262O2.1, AC018696.1, CYMP, RP11-718L23.1, AE000660.4, RP11-807H22.5, KNOP1P5, RP11-546B8.3, TMEM31, SPRR2B, RPL12P17, SHISA3, MTND2P24, RP11-169K19.1, MTND5P8, RP11-1042B17.1, HSPD1P16, RP11-309P22.1, OR7E117P, HNRNPCP9, RP11-1267H10.2, OR52P1,
HS6ST1P1, ZNF354A, RP11-147K6.2, LA16C-60G3.6, RP11-230C9.1, AHRR, ATP5MC2P3, UFSP1, MRPL30P1, PARS2, CDK2AP2P1, RPS5P7, GGACT, RP11-586K12.13, NOP56P1, RPL12P35, MPPED1, AKR1B10P2, TMEM81, EIF4BP3, KATNBL1P6, ZNF230, GPR37, CLYBL, DBIL5P,
RP11-1084A12.1, MTND5P29, AC005262.4, MTND4P10, RPL12P21, AC159540.14, RPL7L1P10, COX5BP6, MOCS1, RNF113A, RP3-375P9.2, AC114812.5, H2BP6, SMYD5, HMGB1P31, AC243734.1, CEMP1, FAR2P4, HBZP1, RAB39B, TNPO1P3, MRPL53P1, HMGN1P18, MTND2P8, HAUS6P1,
RP1-182O16.2, SESN1, SARS2, KIAA1586, RP11-713C19.2, MAGEC1, NUTF2P6, KLK6, FABP1, TPMTP1, PSORS1C2, NCCRP1, RP11-574M7.1, TIMCCP1, MTND2P38, FAM86HP, DKKL1, RP13-228J13.5, RP11-452G18.1, SIGMAR1, AC092580.1, SLC25A5P2, JRKL, AWAT2, ST3GAL3,
SRSF12, RP4-614C10.3, PRSS55, STK24P1, ZNF25, AGTR2, SLC25A5P8, BTF3P12, CALM2P4, FBXL9P, GNRH2, SPDYE7P, AIFM2, SRP72P1, THAP12P9, CEACAM3, RP11-466F5.4, ALPG, PIMREG, AP000357.4, SLC9A8, PLAC8L1, RPL21P110, RP11-416L21.2, AC006538.4,
ANP32CP, ZNF565, BMS1P15, KRT8P20, RPS2P2, ZNF763, TSHZ1, BTD, ZNF34, SLITRK3, CHCHD4, NUS1P1, RPL23AP38, CNN2P6, SP6, BCL6B, ZC2HC1A, GATB, GDI2P1, MTND5P6, SLC6A5, MTND5P7, DHDH, CDK5, GZMM,
FKBP6, NOTUM, PLA2G5, GHC-210E9.2, FAM90A1, PDCD2L, SNRPCP2, MEIS3P2, RP1-190J20.2, PNMA5, RP11-78H18.2, AZI2, MTCH2, TMEM186, RPL21P3, MCAT, PMPCA, CH17-264B6.4, TMCC1, PDPN, SUPT16HP1, CTD-3131K8.1, DUXA, AC013404.1, GOLGA8H,
RAB9B, ZSCAN12P1, FRMD8, CCDC152, LIPT2, ITLN1, CLEC4D, FAM120B, RPL34P26, C1GALT1P2, VTA1, SRSF9P1, HROB, TOP3BP1, FBXO22, CCDC127, FKBP9P1, ST7L, ADAMTS7P3, NANOGP8, TMEM86A, CCDC33, PPIAL4F, AC011043.2, AC011841.1,
RPL7AP73, EIF4A2P1, RP11-475I24.9, HMGCL, NTS, FBXO17, TUBAP1, PLA2G1B, SRSF10, TMEM187, PLPP6, PLAAT5, RP11-571F15.2, ZFR, RHBDD2, MYL6P1, DUSP8P5, MTND4LP5, POLH, CA9, MSRA, DDIT3, NR2C1, KICS2, BRINP1,
CTC-359D24.3, P2RY14, AC002398.9, USP14, ADRA2A, SPINK4, ROPN1L, DNAJC19P9, SLC1A7, ZFHX2, MTCO1P12, FDPSP4, MRAP, SNAPC2, FITM1, INHA, TMEM263, USB1, SNRPEP2, NPM1P6, VSIG10L, GAPDHP69, NPRL2, RP11-475I24.1, RP11-12A20.7
